Fipexide hydrochloride
Homo sapiens, DSigDB

Evidence: ChEMBL activity

Targets (1):
- CYP3A4 (cytochrome P450 family 3 subfamily A member 4): Potency 1584.9 nM
